Gene list: dynactin complex
Species: Homo sapiens
Database: Harmonizome dataset COMPARTMENTS Text-mining Protein Localization Evidence Scores
Description: A 20S multiprotein assembly of total mass about 1.2 MDa that activates dynein-based activity in vivo. A large structural component of the complex is an actin-like 40 nm filament composed of actin-related protein, to which other components attach. (Gene Ontology, GO_0005869)
Set type: cellular component
Association: protein-cellular component associations from automated text-mining of biomedical literature
Measurement: association by text-mining

Genes (78):
DCTN1, DCTN2, CLIP1, ACTR1A, DCTN3, BICD2, PAFAH1B1, MISP, DYNC1H1, DNAH14, DNAH12, DNAH5, DCTN4, DCTN6, DNAH9, RAB6A, PARD6G, NUDC, ZW10, DCTN5, ACTR1B, RABGAP1, MARCKSL1, NUMA1, KTN1,
RNF19A, PLK1, RHOBTB2, CAPRIN1, PQBP1, SNX6, PCM1, TPX2, CENPF, AKAP9, CDK1, COMMD1, ARL3, DDX1, MAPT, SNX5, NDE1, MAPRE2, KHSRP, CDK5RAP2, FKBP4, ZWILCH, GAS2, DSCAM, KIF15,
SLC46A1, MAP4, ATOX1, NUP133, PPID, SLC25A19, CTNNA1, BICD1, MAPRE1, BBS4, KIFC1, VPS29, HDAC6, CNTLN, FBXO5, EHD1, DISC1, MAP2, ESCO2, SNX1, SPAG9, DPYSL2, KCNA5, KLHL2, VPS35,
TMOD4, MRPS7, PIN1
